# developmental process

Organism: Sus scrofa
Source: Gene Ontology annotations
Aspect: biological process
Further genes annotated only to more specific terms: 2745
Evidence codes: IBA biological aspect of ancestor; IEA electronic annotation

A biological process whose specific outcome is the progression of an integrated living unit: an anatomical structure (which may be a subcellular structure, cell, tissue, or organ), or organism over time from an initial condition to a later condition.

Genes annotated directly (1):
- COMT (catechol-O-methyltransferase): involved in, IBA; IEA

Genes annotated directly: involved in, IEA (30):
A0A8W4FQ06, CHRDL2, SMAD9, RB1, SLC12A5, IL11RA, SMAD1, SMAD5, PPARGC1A, SOCS1, NSRP1, PNLDC1, SOX10, IL6R, SMAD3, SOX21, ACVR2A, LOC100620374, TBX4, DLL3, BMP5, MAST1, ACVR2B, CUL4A, CHRDL1,
TBX5, MAST2, BMP6, SOX14, RARRES2

Genes annotated directly: involved in, IBA (13):
- BHLHA9 (basic helix-loop-helix family member a9)
- TOMT (transmembrane O-methyltransferase)
- SLC7A6OS (solute carrier family 7 member 6 opposite strand)
- TCF21 (transcription factor 21)
- SCX (scleraxis bHLH transcription factor)
- FERD3L (Fer3 like bHLH transcription factor)
- TWIST2 (twist family bHLH transcription factor 2)
- TCF15 (transcription factor 15)
- TWIST1 (twist family bHLH transcription factor 1)
- TCF23 (transcription factor 23)
- MKKS (MKKS centrosomal shuttling protein)
- PTF1A (pancreas associated transcription factor 1a)
- TCF24 (transcription factor 24)

Identifier: GO:0032502
Parent terms: is a biological_process
Child terms with annotated genes: developmental process involved in reproduction (374); anatomical structure morphogenesis (963); developmental maturation (121); developmental induction (10); dedifferentiation (4); anatomical structure arrangement (9); developmental growth (101); anatomical structure formation involved in morphogenesis (384); anatomical structure development (2522); cellular developmental process (1730); anatomical structure regression (3); maintenance of cell number (27)
